formation of translation preinitiation complex
Candidozyma auris, Gene Ontology annotations

The joining of the small ribosomal subunit, ternary complex, and mRNA.

Identifier: GO:0001731
Synonyms: formation of translation pre-initiation complex; translation preinitiation complex assembly
Parent terms: is a protein-RNA complex assembly; part of cytoplasmic translational initiation
Aspect: biological process
Evidence codes: IEA electronic annotation

Genes annotated directly (2):
- B9J08_000351: acts upstream of or within, IEA
- B9J08_001706: acts upstream of or within, IEA
